# potassium channel inhibitor activity

Organism: Mus musculus
Source: Gene Ontology annotations
Aspect: molecular function
Evidence codes: IBA biological aspect of ancestor; IDA direct assay; IEA electronic annotation; ISO sequence orthology; ISS sequence or structural similarity

Binds to and stops, prevents, or reduces the activity of a potassium channel.

Genes annotated directly (10):
- Cav3 (caveolin 3): enables, ISO; IEA
- Ensa (endosulfine alpha): enables, ISO; IEA
- Kcna5 (potassium voltage-gated channel, shaker-related subfamily, member 5): enables, IDA PMID:8226976
- Kcne4 (potassium voltage-gated channel, Isk-related subfamily, gene 4): enables, ISS; ISO
- Nedd4 (neural precursor cell expressed, developmentally down-regulated 4): enables, IEA; ISO
- Wnk1 (WNK lysine deficient protein kinase 1): enables, IBA; ISO
- Wnk2 (WNK lysine deficient protein kinase 2): enables, IBA
- Wnk3 (WNK lysine deficient protein kinase 3): enables, IBA
- Wnk4 (WNK lysine deficient protein kinase 4): enables, IBA
- Wwp2 (WW domain containing E3 ubiquitin protein ligase 2): enables, IEA; ISO

Genes annotated directly: enables, ISO (6):
Kcnk2, Nedd4l, Oxsr1, Prkaca, Prkacb, Stk39

Further genes annotated to more specific terms (1):
Cav1

Identifier: GO:0019870
Parent terms: is a ion channel inhibitor activity; is a potassium channel regulator activity
Child terms with annotated genes: inward rectifier potassium channel inhibitor activity (1)
